RPL7
Homo sapiens, miEAA, NPInter mature

microRNAs (4):
- hsa-miR-100-5p
- hsa-miR-106b-3p
- hsa-miR-132-3p
- hsa-miR-615-3p
